# DABIGATRAN

Organism: Homo sapiens
Source: DGIdb

Targets (8):
- ADK (adenosine kinase): DTC
- APOB (apolipoprotein B): PharmGKB
- CYP3A5 (cytochrome P450 family 3 subfamily A member 5): PharmGKB
- F2 (coagulation factor II, thrombin): inhibitor; ChEMBL, GuideToPharmacology, TEND, TTD, TdgClinicalTrial
- HNMT (histamine N-methyltransferase): DTC
- HNRNPC (heterogeneous nuclear ribonucleoprotein C): DTC
- HYOU1 (hypoxia up-regulated 1): DTC
- NQO2 (N-ribosyldihydronicotinamide:quinone dehydrogenase 2): DTC
